GO term: cargo receptor ligand activity
Species: Homo sapiens
Database: Gene Ontology annotations
Description: The activity of a gene product that interacts with a cargo receptor and initiates endocytosis.
Identifier: GO:0140355
Parent terms: is a protein binding
Aspect: molecular function
Evidence codes: EXP inferred from experiment; IEA electronic annotation

Genes annotated directly (3):
- TCN2 (transcobalamin 2): enables, EXP PMID:3782074; IEA
- CBLIF (cobalamin binding intrinsic factor): enables, EXP PMID:17954916; IEA
- TCN1 (transcobalamin 1): enables, EXP PMID:22547309
